# decreased keratinocyte adhesion

Organism: Mus musculus
Source: Mouse Genome Informatics, Mammalian Phenotype annotations of single-gene genotypes

decreased ability of a keratinocyte to adhere to another cell or to a non-cellular component of the environment

Genes whose perturbation gives this phenotype (6):
- Dsg2 (desmoglein 2): Dsg2<em1Spin>/Dsg2<em1Spin> PMID:36268721; Dsg2<em1Spin>/Dsg2<+> PMID:36268721
- Tuft1 (tuftelin 1): Tuft1<tm1a(KOMP)Wtsi>/Tuft1<tm1a(KOMP)Wtsi> PMID:37716648
- Fermt1 (fermitin family member 1): Fermt1<tm1Ref>/Fermt1<tm1Ref> PMID:19057668
- Clic4 (chloride intracellular channel 4): Clic4<tm1.1Yus>/Clic4<tm1.1Yus> PMID:22613027
- Itgb4 (integrin beta 4): Itgb4<tm1Fgg>/Itgb4<tm1Fgg> PMID:9670011
- Itgb1 (integrin beta 1 (fibronectin receptor beta)): Itgb1<tm11.1Ref>/Itgb1<tm11.1Ref> PMID:21876123

Identifier: MP:0030578
Synonyms: reduced keratinocyte adhesion
Parent terms: is a decreased cell adhesion; is a abnormal keratinocyte adhesion
